GO term: actin polymerization or depolymerization
Species: Rattus norvegicus
Database: Gene Ontology annotations
Description: Assembly or disassembly of actin filaments by the addition or removal of actin monomers from a filament.
Identifier: GO:0008154
Parent terms: is a actin filament organization
Child terms with annotated genes: actin filament polymerization (30); actin filament depolymerization (12)
Aspect: biological process
Evidence codes: IBA biological aspect of ancestor; IDA direct assay; IEA electronic annotation; ISO sequence orthology; ISS sequence or structural similarity; TAS traceable author statement

Genes annotated directly (10):
- Evl (Enah/Vasp-like): involved in, IEA; ISS; IBA; ISO
- Enah (ENAH, actin regulator): acts upstream of or within, ISO | involved in, IEA
- Spatc1l (spermatogenesis and centriole associated 1-like): acts upstream of or within, ISO
- Was (WASP actin nucleation promoting factor): acts upstream of or within, ISO
- Ghsr (growth hormone secretagogue receptor): involved in, ISS; IEA; ISO
- Vasp (vasodilator-stimulated phosphoprotein): involved in, IEA; IBA
- Gsn (gelsolin): involved in, IDA PMID:16280379; IBA
- Capzb (capping actin protein of muscle Z-line subunit beta): acts upstream of or within, ISO
- Pfn1 (profilin 1): involved in, TAS PMID:8651905
- Ghrl (ghrelin and obestatin prepropeptide): involved in, ISS; IEA; ISO

Genes annotated directly: involved in, IBA (6):
Avil, Capg, Flii, Scin, Svil, Vill

Further genes annotated to more specific terms (37):
Ttc17 Catip Msrb2 Wdr1 Mtss1 Fam107a Abl1 Micall2 Diaph2 Rac1 Cd2ap Aif1 Vil1 Rhod Coro7 Fhdc1 Cfl1 Mical3 Cobl Aqp2 Msrb1 Dstn Mical1 Clmp Arpc4
Washc5 Mical2 Wasl Gas7 Lmod2 Diaph3 Twf1 Cfl2 Ppp1r9b Washc3 Diaph1 Arpc2
